Disease: myelomeningocele
Species: Saccharomyces cerevisiae S288C
Database: Alliance of Genome Resources disease annotations
Description: A spina bifida characterized by protrusion of the spinal cord through an opening, covered by meningeal membranes.
Identifier: DOID:0060326
Synonyms: acquired meningomyelocele; acquired meningomyeloceles; Acquired Myelomeningocele; acquired myelomeningoceles; meningomyelocele; Meningomyeloceles
Parent terms: is a spina bifida; is a neural tube defect; is a spinal cord disease
Evidence codes: IEA electronic annotation

Associated genes (2):
- VPS73 (putative sugar transporter): implicated via orthology, IEA based on SLC2A1 (Hsa)
- VVS1 (Vvs1p): implicated via orthology, IEA based on SLC2A1 (Hsa)
